Organism: Homo sapiens
Source: ChEA3 tissue library, other lower GI
Content: genes co-expressed with the factor in samples of this tissue

Co-expressed genes (300):
ADNP, ANKRD17, COPB2, ECPAS, TNKS, XPO7, ATG2B, EIF4G2, KIDINS220, AGO1, SP1, SCAF8, TRIP12, RALGAPB, POGK, SEC24B, ICE1, SETD2, ELP1, MRTFB, EFCAB14, BICRAL, EPG5, CLTC, RYK,
DIP2B, TAB2, ATMIN, TMEM131, SEC31A, NR2C2, CDK13, KLHDC10, HIPK1, TRAPPC11, CCDC6, MARF1, MIA3, CNOT1, NF1, ASH1L, MED14, ZFYVE9, WDR11, SEC24D, TASOR2, DNAJC13, RABEP1, RFX7, RAB3GAP2,
NUP160, UBE4A, FOXJ3, PDE8A, NCBP1, WAC, TRIM44, ANAPC1, CLASP1, TTC3, NSD1, RAPGEF2, CSDE1, JAK1, USP24, PDS5A, MAPK1, EIF4G3, VWA8, RCOR1, SEC23IP, WNK1, YLPM1, SOS1, GTF2I,
KIAA0232, PPP2R5C, AMER1, HUWE1, BIVM-ERCC5, ADAR, DHX9, TSC1, QSER1, EIF4B, USP34, ZMYM4, NUP98, CKAP5, ASXL2, CDC42BPA, AFF4, GPBP1L1, AREL1, TPP2, IPO8, COPB1, CUL3, DYRK1A, MED23,
GTF3C4, FBXO38, ANKIB1, TP53BP1, UBE4B, IPO5, ZKSCAN8, KIF13A, PSME4, IARS1, GOLGA5, ADGRA3, RNF38, ARHGAP21, DLG1, ALS2, ITGB1, YEATS2, CACHD1, DOCK1, TANC1, MAP2K4, ZBTB5, NUP205, LATS1,
ZC3H11A, TP53BP2, ZBTB40, PAK2, BMPR2, LRPPRC, ANKRD28, GPRASP1, MCMBP, RBM12, KDM3B, EP300, NUP133, SIN3A, KCTD20, SPG11, LRP6, GIT2, TNKS2, ARHGEF12, RNF169, TCF20, PIK3R4, PRKDC, MARCHF6,
PUM2, UBR3, TRRAP, ZNF45, UBR5, REPS1, STAG1, PIP5K1A, UBP1, COG6, OSBPL9, ATE1, RELCH, UBR1, POLR1B, SNX19, BRD10, MEX3C, TBC1D5, ENTPD4, MSH6, DCAF12, RARS2, GSPT1, KDM5B,
GSK3B, USP32, MAP3K7, PRR14L, ATP2B1, DDX47, ZMYND11, RASA1, KDM6A, TOPBP1, TRIO, ZSCAN26, ARID2, EPC2, HEATR5B, SAP30L, ASAP2, TENT2, NCOA2, XPO4, FAM186B, PRRC1, EIF4EBP2, CDC23, WDR48,
KDM3A, MCFD2, NPEPPS, KDM1A, SETX, WDFY1, ERCC6, RPS6KC1, AHCTF1, ITPRID2, RAB11FIP1P1, DDX42, SEPTIN2, NSMAF, PLEKHA8, CDK19, SLC71A1, UBTD2, SETD5, NCKAP1, XRCC5, ACACA, RANBP9, COPA, HECTD1,
ARFGEF2, CSRNP2, MEF2A, EXOC2, SPIN1, POGZ, ANKHD1, LHFPL2, MTOR, COG3, MED13, FAN1, CTNND1, IQGAP1, ARFGEF1, CBL, CAND1, ARCN1, MTMR1, PJA2, ZCCHC14, DCAF1, BTBD1, NSF, OCRL,
EFR3A, UGGT1, TEAD1, KPNA4, PBX1, CAMSAP1, TCF12, RHOBTB1, CTD-2010I16.1, PTPRG, AKAP11, INPP4A, RABGAP1, MKLN1, PRKD1, ZFX, CSNK2A2, HSPA8, SP3, DOP1A, WASHC5, DARS2, RFWD3, RBM33, CLCN3,
MTMR2, WWC2, EPRS1, PPP4R1, NIPBL, RIC1, SPAG9, HACD3, ZC3H7A, TRIP11, SMARCA2, RAB22A, CAMSAP2, COG5, RLIM, BLTP1, FER, RANBP2, ZNF740, UBE3C, AP1G1, ATP11B, USO1, PGM3, CHD8

Transcription factor: ZNF318 (zinc finger protein 318)
